Organism: Mus musculus
Source: miEAA, miRTarBase mature

microRNAs (1):
mmu-miR-96-5p

microRNA set: Akt1s1
